microRNA set: negative regulation of mammary gland epithelial cell proliferation
Species: Homo sapiens
Database: miEAA, miRPathDB GO Biological process mature

microRNAs (1):
hsa-miR-146a-5p
